Organism: Homo sapiens
Source: ChEA3 tissue library, other lower GI
Content: genes co-expressed with the factor in samples of this tissue

Co-expressed genes (300):
EHD2, CLIP3, GPC1, FSCN1, EFEMP2, CD276, SSC5D, CD248, DLGAP4, PLPPR2, MARVELD1, MRC2, AHDC1, ZYX, NXN, BGN, DBN1, CYB5R3, FOXL2, VASN, PCDHGC3, PLD3, PACS1, MFAP2, SOX12,
CHPF2, TWIST2, MXRA8, BMERB1, PRKACA, ADAMTS7, ZNF362, LRP3, CERCAM, PCOLCE, GPSM1, NUMBL, FZD2, NCOR2, ZNF618, MECP2, SCARF2, GYPC, SV2A, P3H3, SERPINH1, ZNF358, GLIS2, COL1A1, OAF,
CDC42EP1, B3GNT9, HIC1, ISLR, LY6E, PDGFRB, TSPAN9, SH3GL1, TGFB1I1, GPX8, BMP1, BCORL1, GRINA, THY1, MARK4, HSPB6, CD99, RNF187, RARG, PCGF2, CLIP2, SLC39A13, RTL8C, CTSF, SLC12A4,
IFFO1, HOXD11, CARM1, CD99L2, CTIF, CMTM3, FKBP10, SHISA4, MRGPRF, PIP5K1C, GNAI2, CBX6, MYADM, SPON2, PCBP4, P3H1, CNN2, MEIS3, ADRA2C, EVA1B, LYNX1, AEBP1, NCKAP5L, SYDE1, FGD1,
FAM114A1, PLOD1, SORBS3, GAMT, TMEM119, GAREM2, PKIG, NT5DC2, FAM43A, DPYSL4, MAGED4B, LRRC8A, PTMS, PDE4A, ZNF703, MXD4, ELFN1, MMP2, PRCC, PLBD2, XXYLT1, OSBPL5, RTL5, MAP1A, AP2A1,
TGFB1, ITGB5, POMGNT2, ECM1, DAPK3, LOXL1, FBLN1, FHL3, RBPMS, SIGMAR1, SCYL1, OLFML3, TMEM8B, FADS2, SGSH, DUSP7, RTN2, LRRC20, MAGED1, GAA, CYGB, SIX5, OLFML2A, RAB34, NAB2,
KIF26A, VEGFB, ANGPTL2, APBB1, SLC4A3, P4HA2, CBS, VKORC1, CIZ1, PDLIM7, TCF3, WIZ, SLC22A17, ZNF385A, IQSEC1, NPC2, LTBP3, UBE2I, SSBP4, P3H4, SLC6A9, BIN1, SLC16A2, ZNF580, RAB3IL1,
NDN, NEFM, PIANP, CNTFR, ZNF469, F10, PRELP, SCARA3, PDLIM4, TIMP2, CXXC5, SNPH, KDELR1, COPZ2, AXL, EFNB3, AKT1S1, STMN3, CEND1, C11orf24, RTN4R, POLR2A, SNX8, CKAP4, NECTIN2,
GLI2, TMEM109, MDGA1, CCDC106, ZFAND3, TSPAN5, VAT1, UAP1L1, LDOC1, ULK1, CRABP2, PCDHGA12, KLHL22, OSR2, SSBP3, EFS, ZBTB4, PTPN23, LRPAP1, USB1, LRFN3, ATN1, ENTREP3, FOXRED2, EBF4,
B4GALT2, MFGE8, PIGT, NFATC4, TEAD3, PXDN, TBKBP1, NOTCH3, CDC42EP2, LMF2, TNFSF12, LOXL2, ARHGAP23, TBL1X, SEPTIN9, PPP1R18, CRTC1, RUSC2, GLIPR2, CORO2B, ARMC9, PLXNA1, DENND2B, ADGRA2, USP11,
OTUD5, HOMER3, EMP3, COL6A1, MAPK7, NRSN2, FBXL7, ZNF503, RHBDF1, ARID5A, CREB3L2, NFIC, RCN3, RP11-434D2.9, ZCCHC24, CPZ, RTF1, UBTD1, MLF2, PLCD3, PTK7, CIC, SLC1A5, IER5L, BTBD19,
MOB3A, HTRA1, CPT1C, CTDNEP1, ARHGAP1, PALM, COLGALT1, NT5C3B, C11orf68, SHMT2, FBLN5, SNAP29, EHD3, TRIP6, IFITM1, MFAP4, RGS10, BOK, B4GAT1, CAPZB, TMEM158, CD63, RIPOR1, ZFP36L1, MBOAT7

Transcription factor: TCF7L1 (transcription factor 7 like 1)
